# 12086872-Table12d

Organism: Homo sapiens
Source: Enrichr library GeneSigDB
Set type: gene signatures transcribed from tables of published papers
Resource: https://pubmed.ncbi.nlm.nih.gov/22110038/

Genes (86):
- ACAA1 (acetyl-CoA acyltransferase 1)
- ADAM10 (ADAM metallopeptidase domain 10)
- ANP32B (acidic nuclear phosphoprotein 32 family member B)
- ARPC2 (actin related protein 2/3 complex subunit 2)
- ASAP2 (ArfGAP with SH3 domain, ankyrin repeat and PH domain 2)
- ATP2B4 (ATPase plasma membrane Ca2+ transporting 4)
- BASP1 (brain abundant membrane attached signal protein 1)
- BLK (BLK proto-oncogene, Src family tyrosine kinase)
- BLNK (B cell linker)
- BTG2 (BTG anti-proliferation factor 2)
- BTN3A2 (butyrophilin subfamily 3 member A2)
- CALU (calumenin)
- CAPG (capping actin protein, gelsolin like)
- CCT5 (chaperonin containing TCP1 subunit 5)
- CD2AP (CD2 associated protein)
- CD9 (CD9 molecule)
- CDKN1B (cyclin dependent kinase inhibitor 1B)
- CHD9 (chromodomain helicase DNA binding protein 9)
- DAXX (death domain associated protein)
- DBI (diazepam binding inhibitor, acyl-CoA binding protein)
- DDR1 (discoidin domain receptor tyrosine kinase 1)
- DESI2 (desumoylating isopeptidase 2)
- DNAJC3 (DnaJ heat shock protein family (Hsp40) member C3)
- DNTT (DNA nucleotidylexotransferase)
- EIF3I (eukaryotic translation initiation factor 3 subunit I)
- ELF1 (E74 like ETS transcription factor 1)
- FKBP5 (FKBP prolyl isomerase 5)
- FTH1 (ferritin heavy chain 1)
- GLUL (glutamate-ammonia ligase)
- GPSM3 (G protein signaling modulator 3)
- GUK1 (guanylate kinase 1)
- HCLS1 (hematopoietic cell-specific Lyn substrate 1)
- HIF1A (hypoxia inducible factor 1 subunit alpha)
- HOXA9 (homeobox A9)
- IGFBP7 (insulin like growth factor binding protein 7)
- IQGAP1 (IQ motif containing GTPase activating protein 1)
- JADE2 (jade family PHD finger 2)
- KLRK1 (killer cell lectin like receptor K1)
- LGALS1 (galectin 1)
- LIG4 (DNA ligase 4)
- LIMK2 (LIM domain kinase 2)
- LPCAT1 (lysophosphatidylcholine acyltransferase 1)
- LRIG1 (leucine rich repeats and immunoglobulin like domains 1)
- LY75 (lymphocyte antigen 75)
- MBD4 (methyl-CpG binding domain 4, DNA glycosylase)
- MBNL1 (muscleblind like splicing regulator 1)
- MEF2A (myocyte enhancer factor 2A)
- MEIS1 (Meis homeobox 1)
- MGAT1 (alpha-1,3-mannosyl-glycoprotein 2-beta-N-acetylglucosaminyltransferase)
- MME (membrane metalloendopeptidase)
- MTF2 (metal response element binding transcription factor 2)
- NAP1L1 (nucleosome assembly protein 1 like 1)
- ODC1 (ornithine decarboxylase 1)
- PBX3 (PBX homeobox 3)
- PCBP1 (poly(rC) binding protein 1)
- PLXNC1 (plexin C1)
- POP5 (POP5 ribonuclease P/MRP subunit)
- POU4F1 (POU class 4 homeobox 1)
- PPID (peptidylprolyl isomerase D)
- PPP1CA (protein phosphatase 1 catalytic subunit alpha)
- PSD3 (pleckstrin and Sec7 domain containing 3)
- PTPRC (protein tyrosine phosphatase receptor type C)
- RAB9A (RAB9A, member RAS oncogene family)
- RAC2 (Rac family small GTPase 2)
- RHOBTB3 (Rho related BTB domain containing 3)
- S100A10 (S100 calcium binding protein A10)
- SASH3 (SAM and SH3 domain containing 3)
- SEC62 (SEC62 preprotein translocation factor)
- SERPINB1 (serpin family B member 1)
- SLC25A6 (solute carrier family 25 member 6)
- SLC39A8 (solute carrier family 39 member 8)
- SMAD1 (SMAD family member 1)
- SMAD2 (SMAD family member 2)
- SPAG6 (sperm associated antigen 6)
- STAT6 (signal transducer and activator of transcription 6)
- SYPL1 (synaptophysin like 1)
- TES (testin LIM domain protein)
- TGIF1 (TGFB induced factor homeobox 1)
- TLN1 (talin 1)
- TNFRSF14 (TNF receptor superfamily member 14)
- TXNL1 (thioredoxin like 1)
- UBA3 (ubiquitin like modifier activating enzyme 3)
- UBE2D2 (ubiquitin conjugating enzyme E2 D2)
- UBE2J1 (ubiquitin conjugating enzyme E2 J1)
- XBP1 (X-box binding protein 1)
- ZNF91 (zinc finger protein 91)

Study: PMID:12086872
